Organism: Homo sapiens
Source: ChEA3, GTEx co-expression library
Content: the 300 genes whose expression follows the factor's most closely across GTEx samples

Co-expressed genes (300):
ECPAS, ASB12, NEDD4, RAD23A, SIX4, KCNJ11, PHKA1, E2F6, MAFA, SMTNL2, TMEM233, EYA4, LINC01996, MRLN, OBSCN, FHL3, EGLN1, JSRP1, JPH1, UTP11, PCNT, TBX15, TAF12-DT, SNORA31B, IP6K3,
RAPSN, TMEM201, KEAP1, RYR1, LBX1, USP38, PYGM, RASA4B, CKM, KLHL30, ENO3, MIOS, KLHL40, SYPL2, KPNA1, OPTN, ASB2, HEXIM2, SLC29A2, TRIM72, ALPK3, MYOD1, OSBPL11, MAPK12, TRIM63,
PRKAG3, FEM1A, ATP2A1-AS1, USO1, POLR3E, SLC22A5, BIN1, CAND2, UCP3, CHRNB1, STAC3, RASA4, CACNG1, DUSP13B, KCMF1, TRDN, DCAF6, PLAA, KLHL41, POPDC3, PROB1, UBR3, SYNC, PITX3, DDX19A,
PGM1, SCN4A, PRKAR2A, ADCY9, RPUSD4, TNNI2, CMYA5, PPP1R27, MYBPC2, COQ8A, MYOZ1, CHMP1B, KPNA4, TBX1, SPTB, KCNA7, ADSL, CACNG6, UBFD1, TNNT1, SNORD116-12, TTN, ITIH6, RAI1-AS1, FBXO10,
FASTKD5, MKNK2, USP13, SIX1, TRIM54, UBE3A, ASB8, TNNC2, CLIP1, GNPAT, CUL5, PLCD4, AIMP2, KPNA3, HJV, LINGO4, DHRS7, MRPS18A, EIF3J, TMEM11, MYL1, TRIM52-AS1, BCL2L13, BRF2, ZYG11B,
PRKRA, GLRX, PSMD3, TNNT3, MYO18B, ASB5, PDE4D, ENDOG, POLR3GL, PITX2, IDI2, HECTD1, FZD9, C22orf39, MYLK4, RNF123, SH3BGR, TMOD4, ATP2A1, PHTF2, C19orf47, SLC19A2, NPLOC4, POPDC1-AS1, ADRM1,
ANKRD23, CHAF1B, SAR1B, PHKG1, ADSS1, P2RX6, UBAC1, PFKM, LINC01563, CUL4A, OGFOD1, ABLIM2, MACROD1, PRRT3-AS1, PPP3CC, CDC37L1, NAA30, TMEM38A, RAB12, CAP2, HOXC10, BOD1, PSMC1, ZNF579, YBX3,
ABRA, DEPTOR, PSMA7, CLTCL1, PPM1B, BEST3, NAA50, MNAT1, KLHL38, TEAD4, PSMB5, MYL11, AMFR, RWDD2B, NFE2L1, COPS3, DDIT4L, SLC16A10, PYGO1, HMGN3-AS1, PSMD11, MYPN, KANSL2, RNFT1-DT, EEPD1,
AMOTL1, FXR1, FLII, RRP15, NFIC, CFAP61, ANKRD39, PPTC7, FAM222B, EPM2A, CHAC1, MYO18A, LINC01372, LRRC47, ILRUN, TMEM38B, CTDNEP1, CACNB1, NT5C1A, PRECSIT, GMPR, PSMD12, CAV3, TADA2B, UBE2D4,
RWDD4, IPO7, PSMC2, BTBD1, PLEKHF1, TPM3, LRRC2, MYBPC1, EMC6, DUSP29, GTF2IRD1, PHF20, PGPEP1L, ACTA1, PSMD7, MCPH1, CCDC43, PDCD2L, ART3, MYF6, SGCA, HOXC9, SETD7, ZSCAN21, ASNSD1,
EPS15L1, CASQ1, PDLIM3, USP24, KLHL21, SMIM26, COPS5, GOLGA4, RPP25L, WWP1, STRN3, MIR3936, MRPL14, RPL3L, SLC8A3, DDX59, LPIN1, NIPSNAP2, ZNF593, TTC33, METTL22, RGS9BP, MTLN, RTN2, MYLK2,
CACNA2D1, PRKCQ, STK25, PHKB, CNOT4, PPP6C, ART1, ZRANB1, PAIP1, HIF1AN, TATDN1, RTP2, ZNF70, RAPGEF1, MYOT, PCBD2, ANO5, GCFC2, EXOC8, DHX36, WHAMM, CHCHD3, HDAC4, USF3, AKR1B15

Transcription factor: SIX2 (SIX homeobox 2)
